# ZBTB48 (zinc finger and BTB domain containing 48)

Organism: Homo sapiens
Source: ChEA3 tissue library, muscle
Content: genes co-expressed with the factor in samples of this tissue

Co-expressed genes (299):
ATP6V0A1, UCN, FAM181A, CICP14, PLA2G6, PCNT, PRODH, WDR91, CCDC17, MROH5, CFAP100, DNAJC17, STAG3, GTF2IRD1, FAM193A, DGKD, ZXDC, ATCAY, TUBGCP6, POLM, RPTOR, CYREN, MYO18A, RPL18AP2, ITGAD,
FLCN, ATG2A, TSC2, SPTB, TRPV1, RP11-392A14.9, CUL9, GCN1, AC017028.1, HDAC4, PHYKPL, ABLIM2, RP11-40A7.2, SAMD14, MAST2, IL6R, ASPSCR1, RTEL1-TNFRSF6B, RREB1, MAP4K1, ELL, PKD1P6, NOTCH4, CLTCL1, TACC2,
DNHD1, ZNF213, MUTYH, ZNF276, UBXN11, ZZEF1, OBSCN, UNC13D, HERC2, SYMPK, ZBTB17, RYR1, MCF2L, SLC22A5, SFXN5, ZBTB16, ZNF335, DGKZ, SEMA4A, RP11-188C12.2, EXD3, SYTL3, CNNM3, MYO18B, POLR3E,
ACACB, KLHL30, TTC23, PRPF40B, YBX2, DBP, FOXK1, PPP6R2, PER1, FCSK, CES3, LONRF3, TRAPPC12, CYP2D6, UBAP1L, AP000347.2, FAM184B, CROCC, ACAD10, MAN2C1, ZNF783, ABCC5, KLHDC4, TRIM63, SHANK3,
RTP3, DPEP2, DNAH1, MAD1L1, PNPLA7, DIAPH1, MAU2, KLHL21, HEMK1, SLC25A25, NODAL, DIP2A, MAP3K14, RP11-211G3.2, SMYD4, TMEM63A, KMT2D, ZNF142, RGL4, GTF3C1, GGA1, CCDC57, PLB1, AC007136.1, TMEM120B,
SAFB2, TAS1R3, GBF1, PDE4D, SLC52A1, ZNF750, DMAP1, AC004980.7, GIGYF1, RP11-474C8.3, MTHFR, PKD1, DENND1A, ABCF3, USP6, STAG3L5P, FBXO31, UBOX5, SPTBN4, MADD, RALGAPA2, INTS11, BRICD5, CAMSAP1, ARFGAP2,
KIAA1217, SBF1, USP36, TMEM140, ZBTB43, MECP2, PRMT7, SLC7A6, AC008686.1, CIITA, CCDC142, SUGP1, WASH6P, TRIM45, WHAMM, INSR, FLRT1, CECR2, CC2D1B, KLC1, RTEL1, UNKL, RECQL5, PILRB, KSR1,
FASTKD4, RP11-331F4.4, IP6K3, HUWE1, FLYWCH1, SFTPA1, ETS2, CASTOR2, SCN4A, RPAP1, MAVS, TMPRSS5, YY1AP1, SPEN, RNF31, BRF1, KRT42P, UBE2O, SH3GL1P3, TOM1, TPPP, ATRIP, PHKA2, FAM131A, DIDO1,
SH3RF2, SLC43A2, LINC01347, DOC2B, CASZ1, INTS1, ZNF628, ING5, CDH23, UBAP2, FOXN4, RPL7P3, CCDC134, RMND5B, PVRIG, SOX13, RYKP1, TSNARE1, WASH5P, SPEG, DLL4, ZC3H4, SIK2, MZF1, RP11-235E17.2,
BRD1, AC003002.4, ZCCHC2, NPIPB3, RANBP10, PROKR2, RBM14-RBM4, KAT8, MYO15B, NPIPB4, EMX1, MAGIX, CYP2D7, PSTPIP1, MKNK2, ZIC4, TBC1D8, MYO7A, TRMT2A, ACOT8, ALPK3, ARHGEF7, SPATA31G1, APBB3, SFSWAP,
TECPR2, TPO, PKD1P1, FLII, CASTOR3P, ZNF767P, TMEM94, SYCP3, AD000671.6, NUTM2G, RP11-356I18.1, DNASE1L2, PFKFB3, CTD-3088G3.8, PPARGC1A, MTOR, RP1-169K13.3, DPP9, CATIP, SVIL, ATG16L2, C2CD4B, SLC27A1, TEP1, SLC13A4,
ADPRHL1, NPLOC4, NPM1P14, ZDHHC11, BCL6, SIK3, ZBTB40, HDAC6, ZNF586, AVIL, AKAP8, BRAT1, SLC7A8, TJAP1, ZNF592, FAM193B, MRPL55, CPEB4, C19orf44, MLLT6, RP11-567M21.3, STH, CICP27, DIS3L2
